# regulation of protein localization to plasma membrane

Organism: Gallus gallus
Source: Gene Ontology annotations
Aspect: biological process
Evidence codes: IBA biological aspect of ancestor; IEA electronic annotation; ISS sequence or structural similarity

Any process that modulates the frequency, rate or extent of protein localization to plasma membrane.

Genes annotated directly (1):
- SDC4 (syndecan 4): involved in, ISS

Genes annotated directly: involved in, IEA (5):
- LDLRAP1 (low density lipoprotein receptor adaptor protein 1)
- SPTBN1 (spectrin beta, non-erythrocytic 1)
- VPS4A (vacuolar protein sorting 4 homolog A)
- ZDHHC2 (zinc finger DHHC-type containing 2)
- ZDHHC7 (zinc finger DHHC-type containing 7)

Genes annotated directly: involved in, IBA (4):
CAMK2D, CAMK2G, MAPKAPK3, VTI1B

Further genes annotated to more specific terms (47):
ABI3, ACSL3, AGR2, ARF6, ARHGEF16, ATP2B4, ATP2C1, BCL2L1, CIB1, CLTC, CNST, CSK, DAB2, DLG1, DPP10, EGFR, EPHA2, EPHA3, GPER1, ITGA3, ITGB1, KIF5B, LGALS3, LOC107050760, LRP1,
LRRC15, LYPLA1, LYPLAL1, PGRMC1, PICALM, PID1, PKDCCA, PKP1, PPP2R5A, PRKCI, RACK1, RAMP3, RHOQ, SFN, SQSTM1, STAC, TMBIM1, TMEM59, VAMP4, VIL1, WNK4, ZDHHC5

Identifier: GO:1903076
Synonyms: regulation of protein localization in plasma membrane
Parent terms: is a regulation of protein localization to cell periphery; is a regulation of protein localization to membrane
Regulates: regulates protein localization to plasma membrane
Child terms with annotated genes: regulation of Golgi to plasma membrane protein transport (9); negative regulation of protein localization to plasma membrane (17); positive regulation of protein localization to plasma membrane (31)
